# Bladder-bladder urothelial cell

Organism: Homo sapiens
Source: Harmonizome dataset Tabula Sapiens Gene-Cell Associations
Set type: cell type
Association: gene-cell type associations by differential expression of gene across cell types
Measurement: gene expression by RNA-seq

bladder urothelial cell from bladder associated with CL_1001428 (Tabula Sapiens)

Genes (100):
S100P, GDF15, LEAP2, SHROOM1, SNCG, HPGD, HES4, ACER2, SCUBE2, VSIG2, SEMA7A, APOL1, SPIRE2, VSIG1, TMC7, SPOCD1, SSH3, GSTM1, DUOX2, MYCL, RAB15, BCAS1, NLRP2, ZNF440, SPTSSB,
CDC42EP5, GCLC, TRAF4, UPK1B, UPK3A, GNL3, PSCA, DUSP5, ACSL5, AMIGO2, MAFF, TBX6, LCN2, TRIM31, RDH13, EHD4, GSDMB, TNFRSF21, FOXQ1, HOXA1, SOWAHC, FAM174B, GPX2, PLCE1, GPRC5A,
DHRS2, THEM6, YOD1, S100A5, SCCPDH, SMIM5, IDH1, ATP1A4, ADGRF1, GADD45A, ATP8B1, MDM2, AVPI1, ST3GAL4, GAN, SH2D3A, SLC16A5, SLC14A1, ZNF430, MAFK, SPTBN5, RAP2B, SGPL1, SNX31, BTBD16,
ENTPD3, MARCKS, ZNF486, TRAK1, AKR1C2, VILL, UPK2, EPHA2, KIZ, ANXA10, TEKT5, MNT, UPK1A, S100A6, ZNF888, PERM1, PLK2, CLDN23, OAS3, SH3GLB2, ALAS1, ZNF165, RHBDL2, OASL, PIGZ
